# cytoplasmic vesicle (GO:0031410)

Organism: Caenorhabditis elegans
Source: WormEnrichr library GO Cellular Component AutoRIF
Set type: genes linked to the term through PubMed papers that mention both

Genes (109):
acs-7, ain-1, alkb-8, apm-3, arf-6, arl-8, atg-13, atg-16.2, bec-1, blos-1, blos-2, blos-8, blos-9, cccp-1, ced-1, ced-2, ced-3, ced-5, cgh-1, chn-1, cup-5, daf-16, daf-2, daf-4, drh-3,
egl-1, ego-1, ehbp-1, ehs-1, eipr-1, ekl-1, elt-2, epg-2, epg-7, eva-1, exc-4, exc-9, F15E6.3, fath-1, flcn-1, fust-1, glb-1, gld-1, glo-1, glo-3, glo-4, glr-1, hgrs-1, hlh-30, hsf-1,
kin-1, kxd-1, let-711, lgg-1, lig-4, lin-14, lrk-1, lyst-1, madd-3, madd-4, mbk-2, meg-3, mig-14, nhr-49, nhr-80, nhx-5, pgl-1, pgl-3, prmt-1, rab-10, rab-35, rab-5, rab-6.1, rab-6.2, rab-7,
ral-1, rme-4, rme-8, rpn-10, sam-4, scav-3, sep-1, sepa-1, sir-2.1, skn-1, sma-6, snap-29, snb-1, snpn-1, snx-1, snx-3, sqst-1, syx-4, tbc-10, tiar-1, tiar-2, ubc-18, ubc-20, ubc-22, unc-23,
unc-31, unc-40, unc-59, unc-6, vps-33.1, vps-33.2, vps-35, wht-6, zmp-1
